# Abnormal Bowman capsule morphology

Organism: Homo sapiens
Source: Human Phenotype Ontology gene annotations

A structural anomaly of the double-walled capsule (Bowman capsule) that opens into a renal tubule.

Genes with this phenotype in their diseases (1):
- APOA4 (apolipoprotein A4): autosomal dominant tubulointerstitial kidney disease 6 (OMIM:621106, 1/1)

Further genes annotated to more specific terms (12):
- SLC41A1 (solute carrier family 41 member 1)
- LAMB2 (laminin subunit beta 2)
- AVIL (advillin)
- DAAM2 (dishevelled associated activator of morphogenesis 2)
- ZAP70 (zeta chain of T cell receptor associated protein kinase 70)
- SGPL1 (sphingosine-1-phosphate lyase 1)
- PLD4 (phospholipase D family member 4)
- KIRREL1 (kirre like nephrin family adhesion molecule 1)
- NOS1AP (nitric oxide synthase 1 adaptor protein)
- YRDC (yrdC N6-threonylcarbamoyltransferase domain containing)
- EMP2 (epithelial membrane protein 2)
- DGKE (diacylglycerol kinase epsilon)

Identifier: HP:0031264
Synonyms: Abnormal morphology of Bowman capsule; Abnormal morphology of Bowman's capsule; Abnormal renal glomerular capsule morphology
Parent terms: is a Abnormal renal corpuscle morphology
Child terms with annotated genes: Abnormal glomerular visceral epithelial cell morphology (10); Periglomerular fibrosis (1); Abnormal Bowman space morphology (2)
